Organism: Mus musculus
Source: Alliance of Genome Resources disease annotations
Evidence codes: IEA electronic annotation

Associated genes (1):
- Rspo2 (R-spondin 2): implicated via orthology, IEA based on RSPO2 (Hsa)

Disease: tetraamelia syndrome 2
A tetraamelia syndrome characterized by rudimentary or absent appendages, bilateral agenesis of the lungs, pulmonary vascular abnormalities, and dysmorphic features that has material basis in homozygous or compound heterozygous mutation in RSPO2 on chromosome 8q23.1.
Identifier: DOID:0112193
Synonyms: absence of upper and lower limbs with pulmonary hypoplasia; syndrome of tetraamelia with pulmonary hypoplasia; TETAMS2; tetraamelia syndrome 2 with pulmonary agenesis; tetra-amelia with pulmonary hypoplasia; tetraamelia with pulmonary hypoplasia
Parent terms: is a autosomal recessive disease; is a tetraamelia syndrome; is a Lung Agenesis
